Organism: Danio rerio
Source: Alliance of Genome Resources disease annotations
Evidence codes: IEA electronic annotation

Associated genes (2):
- lrrc8aa (leucine rich repeat containing 8 VRAC subunit Aa): implicated via orthology, IEA based on LRRC8A (Hsa)
- lrrc8ab (leucine rich repeat containing 8 VRAC subunit Ab): implicated via orthology, IEA based on LRRC8A (Hsa)

Disease: agammaglobulinemia 5
An agammaglobulinemia that has material basis in heterozygous mutation in the LRRC8A gene on chromosome 9q34.
Identifier: DOID:0080588
Synonyms: AGM5; autosomal dominant agammaglobulinemia 5; autosomal dominant agammaglobulinemia due to LRRC8A defect
Parent terms: is a autosomal dominant disease; is a agammaglobulinemia
